Organism: Mus musculus
Source: Mouse Genome Informatics, Mammalian Phenotype annotations of single-gene genotypes

Genes whose perturbation gives this phenotype (1):
- Fgfr2 (fibroblast growth factor receptor 2): Fgfr2<tm2.3Dsn>/Fgfr2<+> PMID:11274405

Phenotype: absent exorbital lacrimal gland
absence of the large extra-orbital lacrimal gland that, in mice, is normally located subcutaneously at the anteroventral base of the ear adjacent to the parotid gland
Identifier: MP:0014152
Synonyms: absent exorbital lachrymal gland; absent extra-orbital lachrymal gland; absent extra-orbital lacrimal gland
Parent terms: is a abnormal exorbital lacrimal gland morphology
